microRNA set: AC006369.2
Species: Homo sapiens
Database: miEAA, NPInter mature

microRNAs (4):
hsa-miR-4676-3p hsa-miR-374a-3p hsa-miR-425-5p hsa-miR-410-3p
